# presynaptic vesicle cluster localization variant WBPhenotype:0000672

Organism: Caenorhabditis elegans
Source: WormEnrichr library Phenotypes WormBase 2018
Set type: genes associated with a phenotype

Genes (14):
T10A3.5, mig-10, abi-1, plr-1, ced-10, syd-2, syd-9, unc-5, T10A3.2, tba-1, snn-1, unc-10, unc-26, ced-5
